Polydactyly of toes
Homo sapiens, Enrichr library DisGeNET

Set type: genes associated with a disease
Resource: https://www.disgenet.org

Genes (18):
MKS1, EVC, TCTN3, MKKS, BBS10, GLI3, PORCN, SMO, PIK3CA, BBS4, LMBR1, GLI1, BBS1, SHH, DYNC2LI1, EVC2, SDCCAG8, OFD1
